pantothenate import across plasma membrane
Saccharomyces cerevisiae S288C, Gene Ontology annotations

The directed movement of pantothenate from outside of a cell, across the plasma membrane and into the cytosol.

Identifier: GO:0098717
Synonyms: pantothenate import into cell
Parent terms: is a pantothenate transmembrane transport; is a import across plasma membrane
Aspect: biological process
Evidence codes: IBA biological aspect of ancestor

Genes annotated directly (1):
- FEN2 (Fen2p): involved in, IBA
